Gene list: non-invasive bladder papillary urothelial neoplasm
Species: Homo sapiens
Database: Harmonizome dataset DISEASES Text-mining Gene-Disease Association Evidence Scores
Set type: disease
Association: gene-disease associations from automated text-mining of biomedical literature
Measurement: association by text-mining

Genes (23):
- SIGLEC10 (sialic acid binding Ig like lectin 10)
- UPK3A (uroplakin 3A)
- TP53 (tumor protein p53)
- ZNF77 (zinc finger protein 77)
- DAXX (death domain associated protein)
- FGFR3 (fibroblast growth factor receptor 3)
- S100P (S100 calcium binding protein P)
- IFNA21 (interferon alpha 21)
- IFNA17 (interferon alpha 17)
- KRT20 (keratin 20)
- APAF1 (apoptotic peptidase activating factor 1)
- CDKN1B (cyclin dependent kinase inhibitor 1B)
- GATA3 (GATA binding protein 3)
- XIAP (X-linked inhibitor of apoptosis)
- MMP9 (matrix metallopeptidase 9)
- H3-7 (H3.7 histone (putative))
- ZNF135 (zinc finger protein 135)
- H3-3B (H3.3 histone B)
- H3-3A (H3.3 histone A)
- IFNA2 (interferon alpha 2)
- CASP9 (caspase 9)
- MUC1 (mucin 1, cell surface associated)
- KRT7 (keratin 7)
